Organism: Homo sapiens
Source: miEAA, miRPathDB GO Biological process mature

microRNAs (4):
hsa-miR-1-5p hsa-miR-200a-3p hsa-miR-452-5p hsa-miR-892b

microRNA set: ventricular system development
